Regulator: NRBF2 (nuclear receptor binding factor 2)
Species: Homo sapiens
Database: RegNetwork

Targets (5):
- HNF4A (hepatocyte nuclear factor 4 alpha)
- PPARA (peroxisome proliferator activated receptor alpha)
- THRB (thyroid hormone receptor beta)
- RARA (retinoic acid receptor alpha)
- RXRA (retinoid X receptor alpha)
